Organism: Homo sapiens
Source: Harmonizome dataset HMDB Metabolites of Enzymes
Set type: metabolite
Association: protein-metabolite associations by manual literature curation
Measurement: association by literature curation

Genes (34):
- APOA1 (apolipoprotein A1)
- APOA4 (apolipoprotein A4)
- APOA5 (apolipoprotein A5)
- APOB (apolipoprotein B)
- APOC3 (apolipoprotein C3)
- APOE (apolipoprotein E)
- CD36 (CD36 molecule (CD36 blood group))
- CEL (carboxyl ester lipase)
- CES1 (carboxylesterase 1)
- CETP (cholesteryl ester transfer protein)
- CPT1A (carnitine palmitoyltransferase 1A)
- CPT1B (carnitine palmitoyltransferase 1B)
- CPT2 (carnitine palmitoyltransferase 2)
- DGAT1 (diacylglycerol O-acyltransferase 1)
- DGAT2 (diacylglycerol O-acyltransferase 2)
- LIPA (lipase A, lysosomal acid type)
- LIPC (lipase C, hepatic type)
- LIPE (lipase E, hormone sensitive type)
- LIPF (lipase F, gastric type)
- LIPG (lipase G, endothelial type)
- LPL (lipoprotein lipase)
- MGLL (monoglyceride lipase)
- MOGAT1 (monoacylglycerol O-acyltransferase 1)
- MOGAT2 (monoacylglycerol O-acyltransferase 2)
- MOGAT3 (monoacylglycerol O-acyltransferase 3)
- MTTP (microsomal triglyceride transfer protein)
- P4HB (prolyl 4-hydroxylase subunit beta)
- PLB1 (phospholipase B1)
- PNLIP (pancreatic lipase)
- PNLIPRP1 (pancreatic lipase related protein 1)
- PNLIPRP2 (pancreatic lipase related protein 2 (gene/pseudogene))
- PNPLA3 (patatin like domain 3, 1-acylglycerol-3-phosphate O-acyltransferase)
- PNPLA4 (patatin like domain 4, phospholipase and triacylglycerol lipase)
- SLC27A1 (solute carrier family 27 member 1)

Gene set: TG(22:4(7Z,10Z,13Z,16Z)/22:4(7Z,10Z,13Z,16Z)/20:5(5Z,8Z,11Z,14Z,17Z))
Link: http://www.hmdb.ca/metabolites/HMDB54834
